Gene list: HP_ABNORMAL_GINGIVA_MORPHOLOGY
Species: Homo sapiens
Database: MSigDB 2026.2.Hs, Human Phenotype Ontology
Description: Abnormal gingiva morphology. Any abnormality of the gingiva (also known as gums). [https://orcid.org/0000-0002-0736-9199]
Exact source: HP:0000168

Members (241):
ABCA5, ABCC9, ACD, ADAMTS2, ADAMTS3, ADAMTSL2, AEBP1, AFF3, AGA, AIMP2, ALMS1, ANKH, ANO6, ANTXR2, AP3B1, ARID2, ASXL3, ATG7, ATP6V1B2, B4GALT7, BAZ1B, BCOR, BGN, BLOC1S3, BLOC1S5,
BUD23, C1R, C1S, CAT, CCBE1, CD40LG, CD96, CDKN1B, CDKN2B, CLIP2, CLPB, CLTRN, CNTNAP1, COL3A1, COPZ1, CTC1, CTSC, CXCR2, CYBA, CYBB, CYBC1, DDR2, DHCR24, DHCR7, DKC1,
DNAJC30, DNM1, DSP, DVL1, DVL3, ECM1, EIF4H, ELANE, ELMO2, ELN, ELOVL4, EMC1, EXTL3, F10, F13A1, F13B, F2, F5, F7, F8, FAM20A, FAM20C, FAT4, FBXO22, FBXO28,
FCGR2C, FERMT1, FGA, FGB, FGF3, FGFR2, FGG, FIG4, FIP1L1, FKBP6, FYB1, FZD2, GALE, GBA1, GCSH, GFI1, GGCX, GJB2, GJB6, GLB1, GNAQ, GNPTAB, GORAB, GP1BA, GP1BB,
GP9, GPC3, GTF2I, GTF2IRD1, GTF2IRD2, GUSB, HIVEP2, HPS1, HPS3, HYLS1, HYMAI, IDUA, IER3IP1, IFNG, IL18BP, INSR, IRF2BP2, IRF9, ITGA2B, ITGB2, ITGB3, JAK2, KCNH1, KCNJ6, KCNK4,
KCNMA1, KCNN3, KIF23, KIF7, KRT6A, LBR, LEF1, LIMK1, LMAN1, LMNB1, LYST, MAN2B1, MAP1B, MBTPS1, MBTPS2, MCFD2, MEN1, METTL27, MGAT2, MIA3, MMP14, MMP2, MYD88, MYSM1, NABP1,
NCF1, NCF2, NCF4, NEU1, NFIX, NGF, NHP2, NKX6-2, NOP10, NOTCH2, NOTCH3, NPM1, NTRK1, NUMA1, NXN, OCRL, OSTM1, PARN, PDGFRB, PERP, PIGA, PIGN, PIGS, PLAGL1, PLCG1,
PLEKHM1, PLG, PML, PRF1, PRKAR1A, PRMT7, RACGAP1, RALGAPA1, RARA, REST, RFC2, RIN2, RMRP, ROR2, RTEL1, SAMD9, SATB2, SBDS, SC5D, SCARB2, SEC61A1, SERPINF2, SETBP1, SH3PXD2B, SLC17A5,
SLC29A3, SLC35C1, SLC37A4, SLC6A19, SMAD4, SOS1, SRP19, STAT3, STAT5B, STX1A, TBC1D24, TBC1D2B, TBCK, TBL1XR1, TBL2, TCIRG1, TCTN3, TERC, TERT, TINF2, TMCO1, TMEM270, TRIM8, TRPV3, TSC1,
TSC2, TWIST2, TYMS, USB1, USP9X, VAC14, VPS13B, VPS37D, WAS, WDR26, WNT5A, WRAP53, ZBTB16, ZEB2, ZNF862, ZNHIT3
